lisinopril
Homo sapiens, DSigDB

Evidence: approved drug, PubChem bioassay activity

Targets (1):
- ACE (angiotensin I converting enzyme): IC50 0.0001 uM; Ki 0.051 uM; Ki 0.1315 uM
